Organism: Drosophila melanogaster
Source: FlyBase phenotype annotations (phenotypic class, or the anatomical structure affected) (part 1 of 2)
Aspect: phenotypic class

Genes whose perturbation gives this phenotype (568):
- 5-68: 5-68<5-68> (recessive) PMID:10934246
- 5-HT1B: 5-HT1B<MB05181> (adult stage) PMID:26954609
- 5-HT2B: 5-HT2B<MB11858> (adult stage) PMID:27020741
- aay: aay<KG05974> PMID:29915051
- acj6: acj6<1> (larval stage, recessive) PMID:10804181; acj6<6> (larval stage, recessive) PMID:10804181; acj6<1> (adult stage, recessive) PMID:10804181; 1 more
- ACOX1: Acox1<CR00998-TG4.1> (adult stage, progressive) PMID:32169171
- Act57B: Act57B<E84K> (third instar larval stage) PMID:25066865
- Act88F: Act88F<M320> (recessive) PMID:11519734; Act88F<6> (recessive) PMID:11519734
- Actn: Actn<8> (larval stage, recessive) PMID:9919356; Actn<9> (larval stage, recessive) PMID:9919356; Actn<6> (larval stage, recessive) PMID:9919356; 1 more
- Adar (Adenosine deaminase acting on RNA): Adar<1F1> (adult stage, recessive, heat sensitive) PMID:10966106; Adar<5G1> PMID:15920480; Adar<5G1> PMID:24137011; 19 more
- adp: adp<60> (recessive) PMID:17767906
- aft: aft<M32> (adult stage) PMID:35260552
- Akh: Akh<A> (adult stage) PMID:26275422
- alc: alc<Δ12.125> (adult stage, somatic clone) PMID:18562613; alc<Δ12.125> (adult stage, dominant) PMID:18562613
- Alk: Alk<MB06458> (adult stage) PMID:26954609
- Als2: Als2<Ex44> (adult stage, progressive) PMID:24702731
- amn: amn<chpd> (drug conditional) PMID:12486199
- Amph: Amph<2J6> (third instar larval stage) PMID:30093550; Amph<5E3> (adult stage) PMID:34998435
- amx: amx<ΔCDS> (adult stage, progressive) PMID:34905536
- AP-2alpha: AP-2α<2> PMID:9118220; AP-2α<3> (heat sensitive) PMID:9118220
- aPKC: aPKC<k06403> (larval stage) PMID:14657233
- app (approximated): app<s>
- Arc1: Arc1<esm18> PMID:17707655
- ari-1: ari-1<unspecified> (recessive) PMID:10880484; ari-1<T-GT15> (adult stage, recessive) PMID:29689197
- Arl6IP1: Arl6IP1<KO1> (adult stage, progressive) PMID:35346366; Arl6IP1<KO2> (adult stage, progressive) PMID:35346366
- Arp1: Arp1<1> (larval stage) PMID:17360970
- AstC-R1: AstC-R1<MB11579> (adult stage) PMID:26954609
- Atat: Atat<MI10200> PMID:32589908; Atat<KO> PMID:32589908
- Atf-2: Atf-2<RNAi.UAS.cOa> (adult stage) PMID:18694958; Atf-2<UAS.cSa> (adult stage) PMID:18694958
- Atg1: Atg1<unspecified> (larval stage) PMID:19056884; Atg1<JF02273> (adult stage) PMID:24265594
- Atg101: Atg101<6h> (adult stage, progressive) PMID:30760524
- Atg16: Atg16<d67> (adult stage) PMID:27708416; Atg16<d129> (adult stage) PMID:27708416
- Atg17: Atg17<MI01469> (adult stage) PMID:23819996
- Atg5: Atg5<5cc5> (adult stage) PMID:26812546
- atk: atk<23> (larval stage) PMID:24496014; atk<EY07139> (larval stage) PMID:24496014
- atl: atl<1> PMID:17030474
- Atpalpha: Atpα<DTS2> (adult stage) PMID:12598616; Atpα<DTS1> (adult stage) PMID:12598616; Atpα<CJ4> (dominant) PMID:19455355; 8 more
- AttA: aha<1> (recessive); aha<1> PMID:16111941
- Atxn7: Atxn7<KG02020> (adult stage) PMID:24493646
- B52: B52<s2249> (larval stage) PMID:27725692
- Baldspot: Baldspot<04106> (adult stage) PMID:17666430
- BaraB: BaraB<LC1> (adult stage, recessive) PMID:35714143
- bdg (bedraggled): bdg<164> (adult stage) PMID:17890365; bdg<36> (adult stage) PMID:17890365
- ben: ben<1> (recessive) PMID:8182464; ben<P2> PMID:8320599; ben<1> PMID:8320599
- beta4GalNAcTA: β4GalNAcTA<4.1> (third instar larval stage) PMID:17151241; β4GalNAcTA<4.1> PMID:15563714
- BG00004: BG00004<BG00004> (adult stage) PMID:20686706
- BG00008: BG00008<BG00008> (adult stage) PMID:20686706
- BG00010: BG00010<BG00010> PMID:20686706
- BG00028: BG00028<BG00028> (adult stage) PMID:20686706
- BG00037: BG00037<BG00037> (adult stage) PMID:20686706
- BG00080: BG00080<BG00080> (adult stage) PMID:20686706
- BG00121: BG00121<BG00121> (adult stage) PMID:20686706
- BG00297: BG00297<BG00297> (adult stage) PMID:20686706
- BG00472: BG00472<BG00472> (adult stage) PMID:20686706
- BG00528: BG00528<BG00528> (adult stage, female limited) PMID:20686706
- BG00757: BG00757<BG00757> (adult stage) PMID:20686706
- BG00761: BG00761<BG00761> (adult stage) PMID:20686706
- BG00767: BG00767<BG00767> (adult stage, male limited) PMID:20686706
- BG00817: BG00817<BG00817> (adult stage, female limited) PMID:20686706
- BG00907: BG00907<BG00907> (adult stage) PMID:20686706
- BG01121: BG01121<BG01121> (adult stage, female limited) PMID:20686706
- BG01540: BG01540<BG01540> (adult stage, male limited) PMID:20686706
- BG01700: BG01700<BG01700> (adult stage, male limited) PMID:20686706
- BG01701: BG01701<BG01701> (adult stage) PMID:20686706
- BG01878: BG01878<BG01878> (adult stage, male limited) PMID:20686706
- BG01918: BG01918<BG01918> (adult stage) PMID:20686706
- BG01950: BG01950<BG01950> (adult stage, male limited) PMID:20686706
- BG01976: BG01976<BG01976> (adult stage) PMID:20686706
- BG02049: BG02049<BG02049> (adult stage) PMID:20686706
- BG02395: BG02395<BG02395> (adult stage) PMID:20686706
- bgm (bubblegum): bgm<1> (adult stage) PMID:26893370
- brp (bruchpilot): brp<69> (dominant, larval stage) PMID:30782781; brp<nude> (dominant, larval stage) PMID:30782781
- BTBD9: BTBD9<wlst2> (adult stage) PMID:22658601; BTBD9<wlst1> (adult stage) PMID:22658601
- btv: btv<k07109b> PMID:14673076; btv<1> PMID:14673076
- Bug22: Bug22<KO> (adult stage) PMID:24414207
- bun (bunched): bun<M15> (progressive) PMID:19328837
- Bx: Bx<J> (adult stage, drug conditional) PMID:15550987
- Ca-alpha1D: Ca-α1D<X7> (adult stage, male limited, progressive) PMID:29720608; Ca-α1D<AR66> (third instar larval stage) PMID:33168737
- Ca-alpha1T: Ca-α1T<del> (adult stage, male limited, progressive) PMID:29720608
- cac: cac<TS2> (heat sensitive) PMID:12750329; cac<1> (recessive, heat sensitive) PMID:9504928; cac<exon7Δ> (male limited, third instar larval stage) PMID:30397173; 2 more
- CadN (Cadherin-N): CadN<M12> PMID:9247265
- CadN2: CadN2<MB08260> (adult stage) PMID:26954609
- Cadps: Cadps<BD> (recessive) PMID:11516399; Cadps<BJ> (recessive) PMID:11516399
- Cam (Calmodulin): Cam<3c1> PMID:9725845; Cam<n339> PMID:9725845; Cam<n339> (larval stage) PMID:14668380
- CanA-14F: CanA-14F<KO> PMID:21900555
- CanA1: CanA1<Act.UAS> PMID:21900555; CanA1<KO> PMID:21900555
- CanB: CanB<KO> PMID:21900555
- CASK: CASK<β-null> (dominant) PMID:21059886; CASK<β-null> (recessive) PMID:21059886; CASK<X-313> PMID:8617233; 1 more
- caz (cabeza): caz<383> (third instar larval stage) PMID:27056981; caz<KO> (larval stage) PMID:30209068; caz<383> (adult stage) PMID:27056981
- cbc: cbc<e00083> (third instar larval stage) PMID:35132432; cbc<T7-1> (third instar larval stage) PMID:35132432
- Cby: Cby<1> (adult stage) PMID:22508513
- ccd: ccd<KS135> (larval stage, recessive) PMID:10876652
- CCDC151: CCDC151<KK102876> (adult stage) PMID:24067530
- CDase: CDase<slab-1> (recessive) PMID:15356190
- Cdk5alpha: Cdk5α<20C> (recessive) PMID:17368005
- CenG1A: CenG1A<Δ9> (larval stage) PMID:32989326
- Cep290: Cep290<mecH> PMID:25447994
- Cep97: Cep97<Δ> PMID:32589908
- cert: cert<1> PMID:17592126
- cex: cex<KS181> PMID:10573866; cex<KS181> (larval stage, recessive) PMID:10876652
- CG4743: CG4743<A123V> (adult stage) PMID:33608280; CG4743<I172G> (adult stage) PMID:33608280
- CG9171: CG9171<BG02019> (adult stage, female limited) PMID:20686706
- ChAT: ChAT<m7.4> PMID:8550879; ChAT<m1.2> PMID:8550879; ChAT<m0.8> PMID:8550879
- Chchd2: Chchd2<H43> (adult stage, progressive) PMID:28589937; Chchd2<8-8> (adult stage, progressive) PMID:31907391; Chchd2<null> (adult stage, progressive) PMID:28589937; 1 more
- chif (chiffon): chif<BG02820a> (dominant, temperature conditional) PMID:21256839
- chk: chk<MB04207> (adult stage) PMID:29352169; chk<CRSPR> (adult stage) PMID:29352169
- Cisd2: Cisd<G6528> (adult stage) PMID:32444642; Cisd<2-1> (adult stage) PMID:32444642
- clh: clh<1> (recessive); clh<1> PMID:16111941
- Clic: Clic<EY04209> (adult stage) PMID:22239914; Clic<G0472> (adult stage) PMID:22239914
- Cln7: Cln7<84D> (third instar larval stage) PMID:31666534
- clu: clu<ΔW> (third instar larval stage) PMID:26931463; clu<d08713> (adult stage) PMID:26035866; clu<169> PMID:23835532
- cn: cn<1> (adult stage, progressive) PMID:30154211; cn<3> (adult stage) PMID:33170836
- CNBP: CNBP<GS11716> (larval stage) PMID:34517941
- Cnx99A: Cnx99A<2> (adult stage) PMID:28326013
- Col4a1: Col4a1<DTS-L3> (dominant, third instar larval stage, heat sensitive) PMID:22037604
- comt: comt<4> (adult stage, heat sensitive) PMID:25519897; comt<1> PMID:12242229; comt<6> (adult stage) PMID:25519897; 2 more
- Cow: Cow<MB01961> (adult stage) PMID:26954609
- Cp110: Cp110<Δ> PMID:32589908
- Cpes: Cpes<KO> (adult stage, progressive, conditional) PMID:30185559
- cpo: cpo<1> (adult stage) PMID:1644278; cpo<v3> (adult stage) PMID:1644278; cpo<2> (adult stage) PMID:1644278
- cpx: cpx<SH1> PMID:17873870
- crol: crol<BG00346> (adult stage, female limited) PMID:20686706
- ctp: ctp<G0371> (third instar larval stage) PMID:20080745
- cv-c: cv-c<C5> (dominant) PMID:10573866
- Cyp303a1: Cyp303a1<2> PMID:15327788; Cyp303a1<AS96> PMID:15327788; Cyp303a1<1> PMID:15327788
- DAAM: DAAM<Ex68> (late third instar larval stage) PMID:24586196
- Dab: Dab<EC1> PMID:21606364
- DAT: DAT<fmn> PMID:23979605; DAT<fmn> (adult stage) PMID:27033596
- dati: dati<KG02689> PMID:25291190
- Dbct (Dihydrolipoamide branched chain transacylase E2): Dbct<Δ> (larval stage) PMID:32680850
- Dbx: Dbx<Δ48> PMID:19710170
- DCTN1-p150: DCTN1-p150<G38S> (adult stage, recessive) PMID:22542187
- Ddc: Ddc<k02104> PMID:16122730
- Dek: Dek<BG01702> (adult stage, female limited) PMID:20686706
- Dg: Dg<O86> (dominant, temperature conditional) PMID:21256839
- Dhpr: Dhpr<17-4> (adult stage, progressive) PMID:31555733
- Dhps: Dhps<DG05802> (adult stage, dominant, progressive) PMID:33852845
- DIP-theta: DIP-θ<MB09592> (adult stage) PMID:26954609
- disco: disco<1> (recessive) PMID:9733070
- dj-1beta: dj-1β<GE23381> PMID:19416715; dj-1β<A286> (adult stage, progressive) PMID:17651920; dj-1β<ex54> (adult stage) PMID:23593018; 4 more
- dls: dls<MB12096> (adult stage, nutrition conditional) PMID:32502405
- Dnaaf4: Dnaaf4<null> (adult stage) PMID:35873488
- Dnaaf6: Dnaaf6<null> (adult stage) PMID:35873488
- dnr1: dnr1<BG02039> (adult stage) PMID:20686706
- Dora: Dora<A> (larval stage) PMID:35940847
- Dr: Dr<RXT2> PMID:8078468; Dr<1E3> PMID:8078468; Dr<ME4> PMID:8078468; 11 more
- drpr: drpr<Δ5> (adult stage) PMID:34370384; drpr<EP522> (larval stage) PMID:12765609; drpr<Δ5> (adult stage, progressive, recessive) PMID:25111228; 1 more
- Dscam1: Dscam1<+t73.3> (third instar larval stage) PMID:29196216
- Dsp1: Dsp1<1> (recessive) PMID:9883584
- Dys: Dys<det-1> (larval stage) PMID:34517941; Dys<Dp186.166.3> (adult stage) PMID:30711401; Dys<det-1> PMID:23154413
- Dysb: Dysb<e01028> (adult stage, recessive) PMID:22049342
- Eaat1: Eaat1<hypo> (larval stage) PMID:31318331; Eaat1<SM1> (larval stage) PMID:20980602; Eaat1<SM2> (larval stage) PMID:20980602; 2 more
- ecd: ecd<1> (heat sensitive) PMID:25476260; ecd<1> (larval stage) PMID:11152710
- EcR: EcR<V559fs> (adult stage, dominant) PMID:12610309
- eEF1gamma: eEF1γ<A28> (adult stage, recessive) PMID:19841092
- eg: eg<P289> PMID:9425141; eg<T6> PMID:9425141
- egg: egg<unspecified> PMID:19189944
- elav: elav<C155> (progressive) PMID:12787080
- EMRE (Essential MCU regulator): EMRE<1> (adult stage) PMID:31042479
- ens: ens<swo> (larval stage) PMID:24492984; ens<swo> (third instar larval stage) PMID:22425998
- esg: esg<BG01042> (adult stage) PMID:20686706
- ewg: ewg<2> (adult stage, somatic clone) PMID:18419806
- ey: ey<JD> PMID:11153010; ey<D1Da> PMID:11153010
- eys (eyes shut): eys<2649> (heat sensitive) PMID:18297055
- fbl: fbl<1> (larval stage) PMID:21998097; fbl<1> (larval stage); fbl<1> (adult stage) PMID:18407920; 3 more
- fd3F: fd3F<1> PMID:21283833; fd3F<1> (adult stage, recessive) PMID:22698283
- Fer2: Fer2<e03248> (adult stage, recessive) PMID:25340742; Fer2<e03248> (adult stage) PMID:35301315; Fer2<MB09480> (adult stage, recessive) PMID:25340742; 1 more
- Fhos: Fhos<A055> (dominant, temperature conditional) PMID:21256839
- Fife: Fife<ex1027> (adult stage) PMID:23197698
- Fkbp12 (FK506-binding protein 12kD): Fkbp12<KG00828> (adult stage) PMID:27803160
- Fkbp14: Fkbp14<BG02644> (adult stage, male limited) PMID:20686706
- flw (flapwing): flw<G0172> (larval stage) PMID:23555310; flw<2> (recessive) PMID:410901; flw<6> PMID:10712908
- Fmr1 (Fragile X messenger ribonucleoprotein 1): Fmr1<4.L> (third instar larval stage) PMID:22992470; Fmr1<B55> (adult stage) PMID:20519966; Fmr1<3> (adult stage) PMID:22993428; 4 more
- foxo: foxo<Δ94> (recessive) PMID:29529025
- FoxP: FoxP<5-SZ-3955> (adult stage) PMID:33321059; FoxP<KO> (adult stage) PMID:33321059; FoxP<del> (adult stage) PMID:30753188; 2 more
- fru: fru<ΔP1> (recessive) PMID:34338589
- Fur1: Fur1<MB06661> (adult stage) PMID:26954609
- fusl: fusl<2> (third instar larval stage) PMID:18385325; fusl<1> (third instar larval stage) PMID:18385325
- fuss: fuss<delDS> (adult stage) PMID:32550504
- G9a: G9a<DD1> (early third instar larval stage) PMID:21245904; G9a<DD2> (early third instar larval stage) PMID:21245904
- Gad1: Gad1<L352F> PMID:10939332; Gad1<G373S> PMID:10939332; Gad1<E143K> PMID:10939332
- Galphai: Gαi<P29> PMID:12925708
- Galphao: Gαo<G203R> (adult stage) PMID:36206333
- Galphas: Gαs<B19> (larval stage, recessive) PMID:11454767
- Galt: Galt<Δ1AP2> (adult stage, recessive) PMID:20519569; Galt<Δ1V2> (adult stage, recessive) PMID:20519569; Galt<Δ1AP2> (third instar larval stage) PMID:25326312; 3 more
- gb: gb<KG07905> PMID:19430543
- Gba1b: Gba1b<MB03039> (adult stage) PMID:28286087; Gba1b<KO> (adult stage, progressive) PMID:27852774
- Gem3 (Gemin 3): Gem3<e03688> (larval stage) PMID:18923150; Gem3<rL562> (larval stage) PMID:18923150
- gl: gl<2> PMID:17151232
- GLaz: GLaz<Δ2> PMID:16581513
- glob1: glob1<KG06649> (adult stage, progressive) PMID:26426154
- GluRIIA (Glutamate receptor IIA): GluRIIA<AD9> (third instar larval stage) PMID:24492984
- Glyp: Glyp<3-13> (adult stage, male, calorie restriction conditional) PMID:30918052
- Glys: Glys<HMS01279> (adult stage) PMID:24265594; Glys<8> (adult stage, male, progressive) PMID:30918052
- Gorab: Gorab<2> (adult stage, heat sensitive) PMID:29892014; Gorab<1> (adult stage, heat sensitive) PMID:29892014
- Gr39a: Gr39a<k05106> PMID:21416142
- grh: grh<IM> (dominant, temperature conditional) PMID:21256839
- Gyf: Gyf<MI00455> (adult stage, dominant, progressive) PMID:26086452; Gyf<MI00455> (adult stage, recessive) PMID:26086452
- Hap40: Hap40<ko3> (adult stage) PMID:35853002; Hap40<ko7> (adult stage) PMID:35853002
- Hasp: Hasp<D1> (adult stage) PMID:26758847
- HDAC6: HDAC6<KO> (adult stage, progressive) PMID:28966044
- Hecw: Hecw<KO> (adult stage, progressive) PMID:34531401; Hecw<CI> (adult stage, progressive) PMID:34531401
- hh: hh<hs.PI> (adult stage, heat sensitive) PMID:19635474
- hid: hid<GMR.PG> (larval stage) PMID:10934800
- hig: hig<P1> PMID:8461133
- hiw: hiw<EMS> PMID:10839352
- hll: hll<1> (adult stage) PMID:26893370
- HP1b (Heterochromatin Protein 1b): HP1b<86> (adult stage) PMID:30346969; HP1b<86> (third instar larval stage) PMID:30346969; HP1b<16> (third instar larval stage) PMID:30346969; 1 more
- Hsp22: Hsp22<EP3583-11> PMID:15331597
- Hsp70Bb: Hsp70Bb<+t14> (adult stage) PMID:11404055
- Hsp70Bc (Heat shock protein 70 Bc): Hsp70Bc<+t14> (adult stage) PMID:11404055
- HtrA2: HtrA2<Δ1> PMID:19282869
- htt: htt<98E2> (progressive) PMID:25686248
- Hyls1: Hyls1<56> (adult stage, recessive) PMID:32509774
- hypoC: hypoC<1> PMID:17248760; hypoC<1> (recessive)
- hypoE: hypoE<1>
- hys: hys<1> (adult stage) PMID:15229323
- iav: iav<hypoB-1> (adult stage) PMID:26028119; iav<3621> (adult stage) PMID:19666538; iav<hypoB-1> (larval stage) PMID:20685989; 4 more
- Idh3a: Idh3a<1> (larval stage) PMID:29281828
- Ilp5: Ilp5<1> (adult stage) PMID:34998032
- iPLA2-VIA: iPLA2-VIA<Δ23> (adult stage, progressive) PMID:34506510; iPLA2-VIA<EY05103> (adult stage, progressive) PMID:29440694; iPLA2-VIA<null> (adult stage, progressive) PMID:31548400; 3 more
- Ir25a: Ir25a<2> (larval stage, chemical conditional) PMID:26864722
- kat-60L1: kat-60L1<c01236> (adult stage, heat sensitive) PMID:24906373; kat-60L1<BE6> (adult stage, heat sensitive) PMID:24906373
- kay: kay<BG01550> (adult stage, male limited) PMID:20686706
- ken: ken<1> (adult stage) PMID:16879616
- kermit: kermit<M262> PMID:21029723
- Khc: Khc<KO.mutA> (adult stage) PMID:27512046; Khc<KO.mutA> (third instar larval stage) PMID:27512046; Khc<unspecified> (larval stage) PMID:23209432
- klar: klar<Δ1-18> (larval stage) PMID:22927463
- ktub: ktub<G> (adult stage) PMID:24068974; ktub<1> (adult stage) PMID:24068974
- l(1)adl13: l(1)adl13<1>
- l(1)adl3: l(1)adl3<1> (adult stage)
- l(2)k09848: l(2)k09848<EMS-Mod4> (dominant, temperature conditional) PMID:21256839
- Lam: Lam<14> PMID:15996653; Lam<P>; Lam<P> PMID:15996653; 5 more
- lap (like-AP180): lap<1> (recessive) PMID:9883738
- Lectin-galC1: Lectin-galC1<fs> (wandering third instar larval stage) PMID:33973638
- Lim1: Lim1<R2.3> (recessive) PMID:11076760
- LIMK1: LIMK1<agn-ts3> PMID:25093112
- lin-28 (lin-28): lin-28<dF101> (adult stage, recessive) PMID:24963666; lin-28<dF30> (adult stage, recessive) PMID:24963666
- lncRNA:CRG: lncRNA:CRG<Δ1877> (adult stage) PMID:23074190
- lncRNA:mimi: lncRNA:mimi<Δ> (adult stage, progressive) PMID:36170367
- loco: loco<P452> PMID:15937221; loco<P283> PMID:15937221
- lola: lola<KO.O> (adult stage, female) PMID:29212035; lola<KO.A> (adult stage) PMID:29212035
- loqs: loqs<f00791> (adult stage, recessive) PMID:18634873
- lov (jim lovell): lov<47> (larval stage) PMID:23620738; lov<66> (adult stage) PMID:23620738; lov<38> (adult stage) PMID:23620738; 1 more
- Lpt: Lpt<1> (larval stage) PMID:22569554
- Lrrk: Lrrk<e03680> PMID:17498648; Lrrk<ex1> PMID:17498648; Lrrk<ex1> (adult stage, progressive) PMID:26727265
- mah: mah<e03587> (adult stage) PMID:28193893
- MAN1: MAN1<Δ81> PMID:18723885
- Manf: Manf<Δ112> (larval stage, recessive) PMID:19164766; Manf<Δ96> (larval stage, recessive) PMID:19164766
- mbl: mbl<E27> (dominant, temperature conditional) PMID:21256839
- mbm: mbm<N337> PMID:19145515
- mbmC: mbmC<1> PMID:19145515
- mbr: mbr<1> PMID:19145515
- Mcm3: Mcm3<smu> PMID:19145515
- MCU: MCU<1> (adult stage) PMID:31042479
- Megf8: Megf8<HSC> (adult stage, progressive) PMID:35944997; Megf8<HSC> (larval stage) PMID:35944997
- metro: metro<47> (adult stage) PMID:32989326
- Mettl14: Mettl14<SK1> (adult stage) PMID:28675155
- Mettl3: Mettl3<Δcat> (adult stage) PMID:27919077
- Mettl5: Mettl5<Δ2AA> (adult stage) PMID:32350990; Mettl5<fs> (adult stage) PMID:32350990
- Mgat1: Mgat1<1> (adult stage) PMID:20457894
- mGluR: mGluR<112b> PMID:18280750
- Mhc: Mhc<K1728del> (dominant, third instar larval stage) PMID:29946036; Mhc<2B> (dominant) PMID:12750333; Mhc<S1> (adult stage, dominant) PMID:23555310; 1 more
- MICU1: MICU1<32> (larval stage) PMID:31042479
- MICU3: MICU3<27> (adult stage) PMID:31042479
- milt: milt<k14514b> PMID:12495622; milt<k06704> PMID:12495622
- mim: mim<null> (adult stage) PMID:20385776
- mir-11: mir-11<KO.w-> (adult stage, recessive) PMID:25535920
- mir-124: mir-124<KO> (adult stage) PMID:25169673; mir-124<12> (third instar larval stage) PMID:22347817
- mir-137: mir-137<KO> (adult stage, recessive) PMID:25535920
- mir-184 (mir-184 stem loop): mir-184<KO.P> (adult stage) PMID:26306777
- mir-210: mir-210<KO> (adult stage, recessive) PMID:25535920
- mir-252: mir-252<LL04028> (heat sensitive) PMID:23107381
- mir-276b: mir-276b<KO> (adult stage, recessive) PMID:25535920
- mir-279: mir-279<ex36> (adult stage) PMID:26042831; mir-279<ex117> (adult stage) PMID:26042831
- mir-282: mir-282<KO> (adult stage, recessive) PMID:25535920
- mir-284: mir-284<KO> (adult stage, recessive) PMID:25535920
- mir-969: mir-969<KO> (adult stage, progressive) PMID:32397794
- mir-980: mir-980<NP3544> (progressive, heat sensitive) PMID:23107381
- mir-981: mir-981<KO> (adult stage, recessive) PMID:25535920
- mir-let7: mir-let7<Δ.cSa> (recessive) PMID:20671708
- Miro: Miro<Sd10> (larval stage, recessive) PMID:16055062; Miro<B682> (larval stage, recessive) PMID:16055062; Miro<Sd23> (larval stage, recessive) PMID:16055062; 1 more
- Mitofilin: Mitofilin<LL02849> (larval stage) PMID:28904209
- Mks1: Mks1<Δ1> (adult stage) PMID:27577095
- mle: mle<nap-ts1> (third instar larval stage) PMID:12500309
- MnM: MnM<CR01157-TG4.1> (adult stage) PMID:33033063
- Mocs2A: Mocs2A<MI07531> (third instar larval stage) PMID:30158546
- Moe: Moe<NES> (male) PMID:33606336
- Mon1: Mon1<Δ181> (adult stage, recessive) PMID:26290519
- Mrtf (Myocardin-related transcription factor): Mrtf<Δ7> (adult stage) PMID:32989326
- Msp300: Msp300<3prime> (larval stage) PMID:22927463; Msp300<ΔKASH> (third instar larval stage) PMID:24492984
- mt:ATPase6: mt:ATPase6<1> PMID:16421301; mt:ATPase6<1> (adult stage, progressive) PMID:21991365; mt:ATPase6<1> (adult stage) PMID:30868108
- mt:CoI: mt:CoI<R301S> PMID:18653897
- mtd: mtd<MI02920-TG4.0> (adult stage) PMID:31785787
- mtgo (miles to go): mtgo<e02963> (adult stage, conditional) PMID:30539716; mtgo<e02963> (dominant, third instar larval stage) PMID:30539716
- mTor: mTor<k17004> (adult stage) PMID:21035763
- Mtpalpha: Mtpα<KO> (adult stage) PMID:22342726
- Mtpbeta: Mtpβ<KO> (adult stage) PMID:22342726
- mub: mub<BG00041> (adult stage, male limited) PMID:20686706; mub<BG00043> (adult stage) PMID:20686706
- mud: mud<4> PMID:19145515; mud<1> PMID:19145515
- N: N<l1N-ts1> (adult stage, heat sensitive) PMID:11711879
- na: na<e04385> PMID:17350263; na<har85> (adult stage) PMID:9335606; na<Pex1> (adult stage) PMID:9335606; 4 more
- Nab2: Nab2<ex3> (adult stage) PMID:21734151; Nab2<ex3> PMID:24671764
- nAChRalpha1: nAChRα1<KO.dsRed+> (adult stage) PMID:35575460; nAChRα1<KO> (adult stage) PMID:28049707

Phenotype: abnormal locomotor behavior
Phenotype that is any abnormality in locomotory behavior (GO:0007626). 'locomotory behavior' is defined as: 'The specific movement from place to place of an organism in response to external or internal stimuli. Locomotion of a whole organism in a manner dependent upon some combination of that organism's internal state and external conditions.'
Identifier: FBcv:0000414
Synonyms: locomotor behavior defective; locomotor behaviour defective
Parent terms: is a abnormal behavior
Child terms with annotated genes: abnormal locomotor rhythm (85); uncoordinated (121); abnormal larval locomotory behavior (26); abnormal adult locomotory behavior (86); increased rate of locomotory behavior (2); decreased rate of locomotory behavior (78)
